leber amaurosis
Homo sapiens, Enrichr library OMIM Expanded

Set type: genes associated with a disease
Resource: http://www.omim.org/downloads

Genes (90):
GNAQ PTPRK CEP290 JAK2 CRX PTGIR HMGA2 HNF1A GNAS PTK2 CRHR1 ADRB2 ADCY2 THRA FOS HNF1B CEBPA RPE65 LCA5 MEN1 EGFR RD3 RPGRIP1 OPRD1 IMPDH1
PTPN13 NCOR2 STAT3 EP300 NFKB1 PIK3R1 RDH12 CDX2 GNAI2 TSHB AIP RELA IGF1R ARHGEF4 NMNAT1 AXIN2 CRB1 DRD1 IQGAP1 CREB1 AKAP13 TFAP2A POU2F1 LHB SPATA7
CSNK2A1 PLAG1 GTF2B CDK1 ADORA2A JAK1 ADCY5 KPNA2 HSP90AA1 NHERF1 VIPR1 CGA ADCY1 BUB1 FUS APC ARNT CAV3 TSHR PTPRU CAV1 DRD2 GUCY2D AHR CCND1
PRKACA PPARA SMAD1 HDAC2 GIPC1 CTBP1 HNF4A NR2F1 CREBBP PPP2CA CXCR2 RGS18 LHCGR CTNNB1 CSNK2A2
